Organism: Homo sapiens
Source: Enrichr library ARCHS4 TFs Coexp
Set type: genes whose expression correlates most with the named gene across public RNA-seq samples
Resource: http://amp.pharm.mssm.edu/archs4

Genes (299):
MKNK2, FBRS, FPR1, ICAM3, TCIRG1, UPF1, NOD2, IMPDH1, MYO1F, SLC45A4, AXIN1, FRAT2, MARK2, TMEM259, TRIM25, ENGASE, PPP1R12C, HLA-C, P2RY13, REXO1, SLC6A6, CHST15, ARHGDIA, TAP2, PRMT2IP,
TNFRSF14, ST14, DGKQ, NLRC4, GAK, ITM2B, STK40, MINK1, ALOX5, KLF13, HCK, ADGRE5, LIMK2, INO80E, FCGR3B, GRK2, GNAI2, FURIN, INPPL1, TLN1, ERGIC1, FPR2, CD300LB, PPM1M, RARA,
TNFRSF10C, MCL1, IL6R, C19orf38, GSDMD, MYD88, SSH3, VSIR, ABHD17A, ARHGAP45, WDR81, LITAF, CTDSP2, ELMO3, HCLS1, SHKBP1, PRKD2, FMNL1, NADK, LASP1, RGS14, NFAM1, DENND4B, ADAM8, PBX2,
TRAPPC14, CYTH1, ATXN7L3, ZNF467, RASSF5, CYTH4, TMEM164, TNFRSF1A, AC018755.18, WIPF1, PSTPIP1, LILRA1, SIRPB1, SECTM1, SBNO2, FCGR3A, BCL3, CXCR2, PGAP6, MAN2B1, ZDHHC18, TAP1, ISY1-RAB43, AKT1, GPSM3,
PPP1R9B, DGKZ, NCF1B, ITGAX, RPS6KA1, PTPN6, SH3BP5L, GMIP, LRCH4, TEPSIN, ATG16L2, ZNF865, ARRB2, CTDSP1, TNFRSF1B, MOB3A, BTNL8, GRK6, RAB1B, RNF166, MYO15B, LILRB2, KDM6B, NCF4, APH1A,
DOK3, WAS, MBD6, EFHD2, MVP, PACS1, TYMP, ARHGAP27, PLCB2, KCNQ1, DBNL, C5AR1, CSF2RB, ADCY7, R3HDM4, SIPA1, MAP3K3, YPEL3, CFP, S1PR4, ATP2A3, ZZEF1, NLRP6, ADGRG3, DYSF,
TLR8, ARAP1, ZYX, MSRB1, ANXA11, TMC6, MGAT1, HDAC10, ESRRA, ZNF316, PRKCD, STXBP2, CXCR1, OSCAR, WDTC1, FLOT2, TMEM127, TGFB1, TBC1D10C, SUN2, LILRB3, RASSF3, ARHGEF1, UNC13D, OGFR,
SLC46A2, EHBP1L1, CYBA, FAM157A, TYK2, AQP9, IL17RA, SIRPB2, SH3BP1, PSD4, CSNK1G2, LRRC25, GNB2, ATG2A, TEP1, RASGRP4, BCL6, ZNF710, RAB43, MOGS, RXRA, PACSIN2, PTAFR, USF2, HLA-E,
FAM53B, ARHGAP4, JAML, SLC12A9, NBEAL2, CTSS, MMP25, CANT1, NCF2, PTPRJ, TFE3, CCDC88B, RAB35, LFNG, PLEKHO2, HLA-A, PIK3CD, XPO6, CEACAM3, ADGRE3, VASP, CSK, DHX34, NCF1C, SIGLEC5,
AKNA, CYBC1, THEMIS2, ABTB1, STAT6, RNPEPL1, CDC42SE1, SMAP2, PREX1, AP5B1, B3GNT8, LAPTM5, MAPKAPK2, LSP1, PITPNM1, ARSA, GLT1D1, ANAPC2, DNM2, RAPGEF1, ARHGAP30, SEPTIN9, DEF6, MED15, CORO1B,
PPP6R1, ANO9, COTL1, TMEM250, ARHGEF18, SH3BP2, ULK1, MBOAT7, NCF1, HK3, FRAT1, MGAT4B, KHNYN, PNPLA6, PGGHG, GRINA, SPI1, PILRA, CEBPB, SIGLEC9, TSC22D4, MYO9B, RGL2, PARP10, MED25,
RPS6KA4, CORO1A, FGR, ARHGAP9, MAP3K11, SAP25, NUCB1, FBXW5, PPP1R18, EVI2B, PXN, MLLT6, HRH2, ABCA7, HLA-B, GIMAP8, KIAA2013, DPEP2, ITGB2, TFEB, FKBP8, FGD3, PCNX3, EML3

Gene set: ZBTB7B human tf ARCHS4 coexpression
